Organism: Homo sapiens
Source: ChEA3 tissue library, liver
Content: genes co-expressed with the factor in samples of this tissue

Co-expressed genes (300):
ASS1P2, RP11-347C12.12, SMUG1P1, ATP5PF, COX6A2, RP11-178C3.1, CCL23, GRIN2B, HINT2, DNMT3L, RP11-304C16.3, CHCHD5, VMO1, XAGE3, SHD, COMMD1, ZGPAT, PLCXD2, ST20-MTHFS, UQCC5, APOA2, APOC4, DCXR, FMC1, TSTD1,
MRPS18C, ATP5ME, SIGIRR, POLR2I, DEMA1, NDUFB1, NDUFB2, AAMDC, USE1, HSPB9, AQP11, PEX11G, TMEM35B, RP11-231P20.2, SYCE3, SEM1, RTP3, SPAG11A, SLIRP, NTHL1, IDNK, TRAPPC6A, PRAP1, KLHDC9, UQCRQ,
CH507-9B2.2, SEC61B, AQP7P5, HSD17B10, C16orf95, VKORC1, MSRB2, NDUFC1, IFT25, FKBP2, PSMB6, COX14, PET100, PXMP2, MED11, DBI, SAXO4, AC079355.1, DUX4L45, NDUFB8, RP11-397G17.1, HSD17B8, COX17, IMMP1L, PIN4,
APOC4-APOC2, LSM3, GCSHP5, MRPL40, RBP5, ATP5MC1, RPL39P40, C1orf53, C1orf56, TMEM205, ANKRD39, MRPL20, DUX4L17, SMDT1, POLR2F, NDUFB6, RP11-411B6.6, MRPL57, FRG1HP, EEF1AKMT1, PEMT, APOM, AC144838.2, PTRH1, PCSK5,
MRPL27, ABHD14A-ACY1, POLR3GL, CCND2P1, GCHFR, ENHO, CISD3, ROMO1, RPP25L, REXO1L6P, NDUFAB1, SUN5, CCL15-CCL14, AC019185.3, CCDC167, PSMB3, DDX18P6, ZNF705G, NDUFB3, ZBED11, OR4A15, NDUFA12, CFAP68, MASP2, LRMDA,
RPP21, KBTBD3, RP4-583P15.14, TMEM53, SPATA31E2P, NUDT8, NDUFB11, ZNF511-PRAP1, TIMM8B, COA3, HSFY1P1, SMIM8, APOC3, C19orf73, RBKS, OR10C1, NDUFA13, ZNF749, PRR20C, DUX4L19, MRPS33, TIMM8A, EIF4EBP3, MRPL54, ROCK1P1,
FOLR2, RPA3, ABHD14A, RP11-432M8.5, ECHS1, OCIAD2, TRAPPC2B, FXN, C11orf71, TMEM126A, C1orf50, PCBD1, RP11-321E2.2, GJC3, PEX39, AURKAIP1, COX5B, RP11-497J7.4, ZMAT5, ETFB, NOBOX, COA5, COX6A1, DUX4L18, RP11-80H18.3,
COPS9, HDDC3, FMO11P, FAM229B, DHRS4, TMCO5A, XPA, UQCR10, IGLV5-45, TCP10L, TGFBR3L, RP11-90K18.1, RP11-18O11.1, SMUG1, CISD1, LTC4S, OR4A19P, NDUFA7, APOA5, SBF1P1, PHB2P1, OR4G1P, HCFC2P1, PRR20A, PRR20B,
PRR20D, PRR20E, CT476828.21, CT476828.5, MRPL33, ABCC6P2, MICOS10, RNF181, ACYP2, TMEM242, ANAPC15, C1orf54, MPLKIP, OR10J2P, DHRS12, SNRNP25, IGSF6, UQCR11, KRTAP4-11, CRYAA, MICOS13, CT476828.20, CMC4, CDC26, HSPE1,
SLC39A11, HMGN5, SLC17A6, HNRNPRP2, FUOM, DDT, POP5, TMEM223, PSMA2, BLOC1S1, PRSS36, C15orf61, KRTAP13-1, ENO3, NOL4, WWOX, NDUFAF1, NUDT7, BX842568.1, ECH1, SELENOH, MRPS28, DUXAP3, BX072566.1, SMCO4,
FABP1, MRPL41, GRXCR1, ETV2, MTHFS, NDUFA2, EMC9, RP11-108M9.5, SS18L2, SURF1, MPC2, MRPS24, MRPL36, SULT1A2, TMEM14A, UBE2D4, COX20, OR4C50P, AC009299.4, OR8J2, BCL2L10, TIMD4, CRADD, MRPL55, MRPL22,
SAYSD1, COQ3, PRADC1, VAMP5, NDUFS8, SNAPC5, SETD9, STX8, C11orf52, DUX4L26, DYNLT5, MALSU1, VN1R4, RP11-498M14.1, SPAG16, COX6C, MRPL34, MRPL21, GTF2H5, GCSH, CSTA, CYB561D2, NDUFA1, CUBNP1, OR4F15

Transcription factor: ZNF341 (zinc finger protein 341)
